# PD186740

Organism: Homo sapiens
Source: Probes & Drugs

Targets (4):
- ADORA1 (adenosine A1 receptor): cellular pActivity 6.45
- ADORA2A (adenosine A2a receptor): cellular pActivity 6.68
- ADORA2B (adenosine A2b receptor): cellular pActivity 8.15
- ADORA3 (adenosine A3 receptor): cellular pActivity 6.48
